Disease: PROSTATE CANCER, HEREDITARY, 1
Species: Homo sapiens
Database: DisGeNET, curated associations
UMLS: C4722327
Class: Neoplastic Process

Associated genes (60):
- RNASEL (ribonuclease L): score 0.40; CTD; 0 papers
- ARHGAP6 (Rho GTPase activating protein 6): score 0.30; CTD; 1 papers
- ATM (ATM serine/threonine kinase): score 0.30; CTD; 1 papers
- BCL2 (BCL2 apoptosis regulator): score 0.30; CTD; 1 papers
- CASP8 (caspase 8): score 0.30; CTD; 1 papers
- CDH1 (cadherin 1): score 0.30; CTD; 2 papers
- CDKN1B (cyclin dependent kinase inhibitor 1B): score 0.30; CTD; 1 papers
- CHD3 (chromodomain helicase DNA binding protein 3): score 0.30; CTD; 1 papers
- DNMT3B (DNA methyltransferase 3 beta): score 0.30; CTD; 1 papers
- DOCK2 (dedicator of cytokinesis 2): score 0.30; CTD; 1 papers
- TOR1A (torsin family 1 member A): score 0.30; CTD; 1 papers
- MECOM (MDS1 and EVI1 complex locus): score 0.30; CTD; 1 papers
- HLA-DOA (major histocompatibility complex, class II, DO alpha): score 0.30; CTD; 1 papers
- INCENP (inner centromere protein): score 0.30; CTD; 1 papers
- ITGB8 (integrin subunit beta 8): score 0.30; CTD; 1 papers
- MBNL1 (muscleblind like splicing regulator 1): score 0.30; CTD; 1 papers
- MMP14 (matrix metallopeptidase 14): score 0.30; CTD; 1 papers
- MYO9B (myosin IXB): score 0.30; CTD; 1 papers
- PAX9 (paired box 9): score 0.30; CTD; 1 papers
- POU2F2 (POU class 2 homeobox 2): score 0.30; CTD; 1 papers
- MAP2K1 (mitogen-activated protein kinase kinase 1): score 0.30; CTD; 1 papers
- TCF4 (transcription factor 4): score 0.30; CTD; 1 papers
- TCF7L2 (transcription factor 7 like 2): score 0.30; CTD; 1 papers
- MAD1L1 (mitotic arrest deficient 1 like 1): score 0.30; CTD; 1 papers
- PPFIBP2 (PPFIB scaffold protein 2): score 0.30; CTD; 1 papers
- BCAS1 (brain enriched myelin associated protein 1): score 0.30; CTD; 1 papers
- MBD2 (methyl-CpG binding domain protein 2): score 0.30; CTD; 1 papers
- ADGRG1 (adhesion G protein-coupled receptor G1): score 0.30; CTD; 1 papers
- DENND4B (DENN domain containing 4B): score 0.30; CTD; 1 papers
- BCL2L11 (BCL2 like 11): score 0.30; CTD; 1 papers
- TSHZ1 (teashirt zinc finger homeobox 1): score 0.30; CTD; 1 papers
- HOXB13 (homeobox B13): score 0.30; CTD; 1 papers
- CHEK2 (checkpoint kinase 2): score 0.30; CTD; 1 papers
- KDM2A (lysine demethylase 2A): score 0.30; CTD; 1 papers
- LARP4B (La ribonucleoprotein 4B): score 0.30; CTD; 1 papers
- TTC28 (tetratricopeptide repeat domain 28): score 0.30; CTD; 1 papers
- B3GAT1 (beta-1,3-glucuronyltransferase 1): score 0.30; CTD; 1 papers
- HAUS6 (HAUS augmin like complex subunit 6): score 0.30; CTD; 1 papers
- BLTP3A (bridge-like lipid transfer protein family member 3A): score 0.30; CTD; 1 papers
- RNF43 (ring finger protein 43): score 0.30; CTD; 1 papers
- RNLS (renalase, FAD dependent amine oxidase): score 0.30; CTD; 1 papers
- EMSY (EMSY transcriptional repressor, BRCA2 interacting): score 0.30; CTD; 1 papers
- KNL1 (kinetochore scaffold 1): score 0.30; CTD; 1 papers
- FBRSL1 (fibrosin like 1): score 0.30; CTD; 1 papers
- PKNOX2 (PBX/knotted 1 homeobox 2): score 0.30; CTD; 1 papers
- RFX7 (regulatory factor X7): score 0.30; CTD; 1 papers
- SUGCT (succinyl-CoA:glutarate-CoA transferase): score 0.30; CTD; 1 papers
- ATAT1 (alpha tubulin acetyltransferase 1): score 0.30; CTD; 1 papers
- MOB2 (MOB kinase activator 2): score 0.30; CTD; 1 papers
- CDCA7 (cell division cycle associated 7): score 0.30; CTD; 1 papers
- COL23A1 (collagen type XXIII alpha 1 chain): score 0.30; CTD; 1 papers
- RASSF3 (Ras association domain family member 3): score 0.30; CTD; 1 papers
- DUBR (DPPA2 upstream binding RNA): score 0.30; CTD; 1 papers
- OACYLP (O-acyltransferase like, pseudogene): score 0.30; CTD; 1 papers
- MEIS1-AS3 (MEIS1 antisense RNA 3): score 0.30; CTD; 1 papers
- LINC03103 (long independently transcribed non-coding RNA 3103): score 0.30; CTD; 1 papers
- RNU6-148P (RNA, U6 small nuclear 148, pseudogene): score 0.30; CTD; 1 papers
- RNU6-491P (RNA, U6 small nuclear 491, pseudogene): score 0.30; CTD; 1 papers
- RN7SKP114 (RN7SK pseudogene 114): score 0.30; CTD; 1 papers
- RNU6-456P (RNA, U6 small nuclear 456, pseudogene): score 0.30; CTD; 1 papers
